Regulator (lncRNA or gene): FRMD6-AS2 (FRMD6 antisense RNA 2)
Species: Homo sapiens
Database: LncTarD

Positively regulated targets (1):
- FRMD6 (FERM domain containing 6): Endometrial cancer, chromatin looping, cancer progression(-); PMID 31917993
